Compound: etomoxir
Species: Homo sapiens
Database: Probes & Drugs

Targets (4):
- LMNA (lamin A/C): biochemical pActivity 5.05
- MAPK1 (mitogen-activated protein kinase 1): biochemical pActivity 4.4
- MAPT (microtubule associated protein tau): biochemical pActivity 4.6
- RORC (RAR related orphan receptor C): biochemical pActivity 4.45
